# MORACIN M

Organism: Homo sapiens
Source: Probes & Drugs

Targets (6):
- PDE4D (phosphodiesterase 4D): inhibitor; biochemical pActivity 5.54
- PTGS1 (prostaglandin-endoperoxide synthase 1): biochemical pActivity 6.3
- PDE4B (phosphodiesterase 4B): biochemical pActivity 5.35
- DYRK1A (dual specificity tyrosine phosphorylation regulated kinase 1A): biochemical pActivity 5.21
- PTGS2 (prostaglandin-endoperoxide synthase 2): biochemical pActivity 4.65
- TYR (tyrosinase): biochemical pActivity 5.1
